phosphorylase kinase regulator activity
Rattus norvegicus, Gene Ontology annotations

Modulation of the activity of the enzyme phosphorylase kinase.

Identifier: GO:0008607
Parent terms: is a protein kinase regulator activity
Aspect: molecular function
Evidence codes: IEA electronic annotation; ISO sequence orthology

Genes annotated directly (1):
- Prkag2 (protein kinase AMP-activated non-catalytic subunit gamma 2): enables, IEA; ISO
